Curated Gene Ontology annotations of one organism (part 1 of 2)
Evidence codes: IC inferred by curator; IDA direct assay; IEP expression pattern; IGI genetic interaction; IMP mutant phenotype; IPI physical interaction; ISM sequence model; ISS sequence or structural similarity; ND no data; TAS traceable author statement

D-amino acid transport (biological process, GO:0042940)
- NAAT1 (Sodium-dependent nutrient amino acid transporter 1): involved in, ISS

DNA synthesis involved in double-strand break repair via homologous recombination (biological process, GO:0043150)
- Brca2 (Breast cancer type 2 susceptibility protein homolog): involved in, ISS

L-tryptophan catabolic process (biological process, GO:0006569)
- v (Tryptophan 2,3-dioxygenase): involved in, ISS

Mo-molybdopterin cofactor biosynthetic process (biological process, GO:0006777)
- Mocs2B (Molybdopterin synthase catalytic subunit): involved in, ISS
- Mocs2A (Molybdopterin synthase sulfur carrier subunit): involved in, ISS

NADP+ metabolic process (biological process, GO:0006739)
- Zw (Glucose-6-phosphate 1-dehydrogenase): involved in, ISS

Nebenkern assembly (biological process, GO:0007287)
- fzo (Transmembrane GTPase fzo): involved in, ISS PMID:10823947

Notch signaling pathway (biological process, GO:0007219)
- Su(H) (Protein suppressor of hairless): involved in, ISS

Ras protein signal transduction (biological process, GO:0007265)
- plexA (Plexin cytoplasmic RasGAP domain-containing protein): involved in, IDA PMID:22500634

anaphase-promoting complex-dependent catabolic process (biological process, GO:0031145)
- GD17343 (Ubiquitin-conjugating enzyme E2 S): involved in, ISS

axon guidance (biological process, GO:0007411)
- plexA: involved in, IMP PMID:14976319

axon midline choice point recognition (biological process, GO:0016199)
- plexA: involved in, IMP PMID:15282266

biological_process (biological process, GO:0008150)
- GD24576 (DM7 family protein GD24576): involved in, ND
- GD16138 (DM7 family protein GD16138): involved in, ND
- anon-73B1 (Protein anon-73B1): involved in, ND
- GD25298 (Protein crossbronx-like): involved in, ND
- GD15490 (NFU1 iron-sulfur cluster scaffold homolog, mitochondrial): involved in, ND
- cbx (Protein crossbronx): involved in, ND
- GD25160 (L-asparaginase-like protein GD25160): involved in, ND
- GD18783 (WD repeat-containing protein 55 homolog): involved in, ND

cGMP metabolic process (biological process, GO:0046068)
- Pde6 (cGMP-specific 3',5'-cyclic phosphodiesterase): involved in, ISS

calcium ion homeostasis (biological process, GO:0055074)
- Nmdar1 (Glutamate [NMDA] receptor subunit 1): involved in, ISS

cell adhesion (biological process, GO:0007155)
- otk (Tyrosine-protein kinase-like otk): involved in, ISS

chemical synaptic transmission (biological process, GO:0007268)
- Nmdar1: involved in, ISS

chitin-based cuticle development (biological process, GO:0040003)
- amd (3,4-dihydroxyphenylacetaldehyde synthase 2): involved in, ISS

chromatin organization (biological process, GO:0006325)
- Sgf11 (SAGA-associated factor 11 homolog): involved in, ISS

chromatin remodeling (biological process, GO:0006338)
- Art4 (Histone-arginine methyltransferase CARMER): involved in, ISS

cuticle development (biological process, GO:0042335)
- amd: involved in, ISS

cytoskeleton-dependent intracellular transport (biological process, GO:0030705)
- hook (Protein hook): involved in, ISS

defense response to Gram-negative bacterium (biological process, GO:0050829)
- CecB (Cecropin-B): involved in, ISS PMID:2390977
- Dro (Drosocin antimicrobial peptides): involved in, ISS PMID:12716986; involved in, ISS PMID:8325867
- CecC (Cecropin-C): involved in, ISS

defense response to Gram-positive bacterium (biological process, GO:0050830)
- CecB: involved in, ISS PMID:2390977
- CecC: involved in, ISS
- PGRP-SD (Peptidoglycan-recognition protein SD): involved in, ISS PMID:14738318
- Anp (Andropin): involved in, ISS PMID:1899226

defense response to virus (biological process, GO:0051607)
- GD11141 (Cyclic GMP-AMP synthase-like receptor 1): involved in, ISS

determination of adult lifespan (biological process, GO:0008340)
- mth (G protein-coupled receptor Mth): involved in, IMP PMID:10995474
- hook: involved in, ISS

dorsal/ventral pattern formation (biological process, GO:0009953)
- eca (Transmembrane emp24 domain-containing protein eca): involved in, ISS
- bai (Transmembrane emp24 domain-containing protein bai): involved in, ISS

embryo development ending in birth or egg hatching (biological process, GO:0009792)
- kay (Transcription factor kayak): involved in, ISS

endocytosis (biological process, GO:0006897)
- hook: involved in, ISS

epigenetic regulation of gene expression (biological process, GO:0040029)
- caly (Ubiquitin carboxyl-terminal hydrolase calypso): involved in, ISS

exit from mitosis (biological process, GO:0010458)
- GD17343: involved in, ISS

flagellated sperm motility (biological process, GO:0030317)
- asun (Protein asunder): involved in, ISS

germ-line stem cell population maintenance (biological process, GO:0030718)
- mael (Protein maelstrom): involved in, ISS
- Usp36 (Ubiquitin carboxyl-terminal hydrolase 36): involved in, ISS

glucose 6-phosphate metabolic process (biological process, GO:0051156)
- Zw: involved in, ISS

glucose homeostasis (biological process, GO:0042593)
- Dsim\GD18943 (Fork-head domain-containing protein): involved in, ISS

glyceraldehyde-3-phosphate metabolic process (biological process, GO:0019682)
- Tpi (Triosephosphate isomerase): involved in, ISS

heterochromatin formation (biological process, GO:0031507)
- caly: involved in, ISS

imaginal disc development (biological process, GO:0007444)
- Idgf3 (Chitinase-like protein Idgf3): involved in, ISS
- Idgf1 (Chitinase-like protein Idgf1): involved in, ISS

imaginal disc-derived wing margin morphogenesis (biological process, GO:0008587)
- wls (Protein wntless): involved in, ISS

immune response involved in response to exogenous dsRNA (biological process, GO:1902615)
- GD11141: involved in, IDA PMID:34261127

ionotropic glutamate receptor signaling pathway (biological process, GO:0035235)
- Nmdar1: involved in, ISS

iron-sulfur cluster assembly (biological process, GO:0016226)
- GD17698 (Probable cytosolic Fe-S cluster assembly factor GD17698): involved in, ISS
- Nubp1 (Cytosolic Fe-S cluster assembly factor Nubp1 homolog): involved in, ISS

long-term memory (biological process, GO:0007616)
- Nmdar1: involved in, ISS

mRNA export from nucleus (biological process, GO:0006406)
- e(y)2 (Enhancer of yellow 2 transcription factor): involved in, ISS

macroautophagy (biological process, GO:0016236)
- ref(2)P (Protein ref(2)P): involved in, ISS

maintenance of mitotic sister chromatid cohesion (biological process, GO:0034088)
- GD18992 (MAU2 chromatid cohesion factor homolog): involved in, ISS

male meiosis chromosome separation (biological process, GO:0051308)
- tef (Protein teflon): involved in, ISS

male-specific antibacterial humoral response (biological process, GO:0006962)
- Anp: involved in, ISS PMID:1899226

maturation of LSU-rRNA from tricistronic rRNA transcript (SSU-rRNA, 5.8S rRNA, LSU-rRNA) (biological process, GO:0000463)
- GD22342 (Pescadillo homolog): involved in, ISS
- GD22226 (Ribosome biogenesis protein WDR12 homolog): involved in, ISS

meiotic DNA repair synthesis involved in reciprocal meiotic recombination (biological process, GO:0010778)
- Brca2: involved in, ISS

meiotic metaphase chromosome alignment (biological process, GO:0051311)
- Spc25 (Kinetochore protein Spc25): involved in, ISS PMID:17333235

meiotic recombination checkpoint signaling (biological process, GO:0051598)
- Brca2: involved in, ISS

meiotic spindle organization (biological process, GO:0000212)
- Spc25: involved in, ISS PMID:17333235

mesoderm development (biological process, GO:0007498)
- Q8T6S9 (Bent): involved in, IEP PMID:11486054

microtubule severing (biological process, GO:0051013)
- spas (Spastin): involved in, ISS

mitochondrial DNA replication (biological process, GO:0006264)
- Dsim\GD22331 (DNA 5'-3' helicase): involved in, ISS

mitochondrial electron transport, succinate to ubiquinone (biological process, GO:0006121)
- GD25982 (Succinate dehydrogenase assembly factor 2-B, mitochondrial): involved in, ISS
- GD10178 (Succinate dehydrogenase assembly factor 2-A, mitochondrial): involved in, ISS

mitochondrial fusion (biological process, GO:0008053)
- fzo: involved in, ISS PMID:10823947

mitochondrial translational elongation (biological process, GO:0070125)
- mEFG1 (Elongation factor G, mitochondrial): involved in, ISS

mitotic metaphase chromosome alignment (biological process, GO:0007080)
- Spc25: involved in, ISS PMID:17534428

monoatomic ion transport (biological process, GO:0006811)
- Rdl (Gamma-aminobutyric acid receptor subunit beta): involved in, ISS

muscle thin filament assembly (biological process, GO:0071689)
- Q8T6S9: involved in, IMP PMID:24915196

negative regulation of DNA-templated transcription (biological process, GO:0045892)
- mael: involved in, ISS
- GD16684 (Bifunctional lysine-specific demethylase and histidyl-hydroxylase NO66): involved in, ISS

negative regulation of cell growth (biological process, GO:0030308)
- Dsim\GD18943: involved in, ISS

negative regulation of cell population proliferation (biological process, GO:0008285)
- Dsim\GD18943: acts upstream of, ISS

negative regulation of insulin receptor signaling pathway (biological process, GO:0046627)
- Dsim\GD18943: involved in, ISS

negative regulation of macroautophagy (biological process, GO:0016242)
- Usp36: involved in, ISS

negative regulation of mitotic recombination (biological process, GO:0045950)
- WRNexo (3'-5' exonuclease): involved in, ISS

negative regulation of synaptic assembly at neuromuscular junction (biological process, GO:0045886)
- Fsn (F-box/SPRY domain-containing protein 1): involved in, ISS
- dbo (Kelch-like protein diablo): involved in, ISS

negative regulation of translation (biological process, GO:0017148)
- smg (Protein Smaug): involved in, ISS

neuromuscular synaptic transmission (biological process, GO:0007274)
- Fsn: involved in, ISS

neutral amino acid transport (biological process, GO:0015804)
- NAAT1: involved in, ISS

nuclear-transcribed mRNA catabolic process, nonsense-mediated decay (biological process, GO:0000184)
- GD22229 (Nonsense-mediated mRNA decay factor SMG8): involved in, ISS
- Pym (Partner of Y14 and mago): involved in, ISS

nucleosome assembly (biological process, GO:0006334)
- His4 (Histone H4): involved in, ISS PMID:11922104

olfactory learning (biological process, GO:0008355)
- Nmdar1: involved in, ISS

peptidyl-arginine methylation, to asymmetrical-dimethyl arginine (biological process, GO:0019919)
- Art4: involved in, ISS

photoreceptor cell axon guidance (biological process, GO:0072499)
- plexA: involved in, IGI with FB:FBgn0014020 PMID:20826677

photoreceptor cell differentiation (biological process, GO:0046530)
- flower (Calcium channel flower): involved in, ISS

piRNA processing (biological process, GO:0034587)
- mael: involved in, ISS

positive regulation of DNA-templated transcription (biological process, GO:0045893)
- Sgf11: involved in, ISS

positive regulation of Wnt signaling pathway (biological process, GO:0030177)
- wls: involved in, ISS

positive regulation of biosynthetic process of antibacterial peptides active against Gram-negative bacteria (biological process, GO:0006964)
- Dro: involved in, ISS PMID:12716986

positive regulation of heart contraction (biological process, GO:0045823)
- Crz (Pro-corazonin): involved in, ISS

positive regulation of microtubule polymerization (biological process, GO:0031116)
- Jupiter (Microtubule-associated protein Jupiter): involved in, ISS

positive regulation of protein secretion (biological process, GO:0050714)
- wls: involved in, ISS

positive regulation of transcription by RNA polymerase II (biological process, GO:0045944)
- e(y)2: involved in, ISS

primary miRNA processing (biological process, GO:0031053)
- Ars2 (Serrate RNA effector molecule homolog): involved in, ISS

protein N-linked glycosylation (biological process, GO:0006487)
- GD10077 (Dolichyl-diphosphooligosaccharide--protein glycosyltransferase subunit 4): involved in, ISS

protein adenylylation (biological process, GO:0018117)
- GD23409 (Protein adenylyltransferase Fic): involved in, ISS

protein autoprocessing (biological process, GO:0016540)
- hh (Protein hedgehog): involved in, ISS

protein deglycosylation (biological process, GO:0006517)
- GD10667 (Putative N(4)-(beta-N-acetylglucosaminyl)-L-asparaginase GD10667): involved in, ISS

protein deubiquitination (biological process, GO:0016579)
- Usp36: involved in, ISS

protein maturation (biological process, GO:0051604)
- Ciao1 (Probable cytosolic iron-sulfur protein assembly protein Ciao1): involved in, ISS

protein-FAD linkage (biological process, GO:0018293)
- GD25982: involved in, ISS
- GD10178: involved in, ISS

regulation of DNA-templated transcription (biological process, GO:0006355)
- Dsim\GD18943: involved in, ISS
- Art4: involved in, ISS
- Ubx (Homeotic protein ultrabithorax): involved in, ISS

regulation of cell population proliferation (biological process, GO:0042127)
- RpS21 (Small ribosomal subunit protein eS21): involved in, ISS

regulation of circadian sleep/wake cycle, sleep (biological process, GO:0045187)
- qvr (UPAR/Ly6 domain-containing protein qvr): involved in, ISS

regulation of fertilization (biological process, GO:0080154)
- asun: involved in, ISS

regulation of intracellular protein transport (biological process, GO:0033157)
- wls: involved in, ISS

regulation of lipid metabolic process (biological process, GO:0019216)
- Dsim\GD18943: involved in, ISS

regulation of membrane potential (biological process, GO:0042391)
- Nmdar1: involved in, ISS

regulation of mitotic cell cycle (biological process, GO:0007346)
- asun: involved in, ISS

regulation of translational initiation (biological process, GO:0006446)
- eIF3d2 (Eukaryotic translation initiation factor 3 subunit D-2): involved in, ISS
- eIF3d1 (Eukaryotic translation initiation factor 3 subunit D-1): involved in, ISS
- eIF3a (Eukaryotic translation initiation factor 3 subunit A): involved in, ISS
- eIF3b (Eukaryotic translation initiation factor 3 subunit B): involved in, ISS

regulatory ncRNA-mediated gene silencing (biological process, GO:0031047)
- mael: involved in, ISS

regulatory ncRNA-mediated post-transcriptional gene silencing (biological process, GO:0035194)
- Ars2: involved in, ISS

response to UV (biological process, GO:0009411)
- TotC (Protein Turandot C): involved in, ISS
- TotF (Protein Turandot F): involved in, ISS
- TotZ (Protein Turandot Z): involved in, ISS
- TotA2 (Protein Turandot A2): involved in, ISS
- TotB (Protein Turandot B): involved in, ISS
- TotA1 (Protein Turandot A1): involved in, ISS

response to bacterium (biological process, GO:0009617)
- TotF: involved in, ISS
- TotX (Protein Turandot X): involved in, ISS
- TotA2: involved in, ISS
- TotA1: involved in, ISS

response to cold (biological process, GO:0009409)
- TotA2: involved in, ISS
- TotA1: involved in, ISS

response to gravity (biological process, GO:0009629)
- shep (Protein alan shepard): involved in, ISS

response to heat (biological process, GO:0009408)
- TotC: involved in, ISS
- TotF: involved in, ISS
- TotZ: involved in, ISS
- TotE (Protein Turandot E): involved in, ISS
- TotM (Protein Turandot M): involved in, ISS
- TotX: involved in, ISS
- Hsp70Ab (Major heat shock 70 kDa protein Ab): involved in, ISS PMID:11965431
- TotA2: involved in, ISS
- TotB: involved in, ISS
- TotA1: involved in, ISS

response to mechanical stimulus (biological process, GO:0009612)
- TotA2: involved in, ISS
- TotA1: involved in, ISS

response to oxidative stress (biological process, GO:0006979)
- TotC: involved in, ISS
- TotZ: involved in, ISS
- TotX: involved in, ISS
- TotA2: involved in, ISS
- TotA1: involved in, ISS

response to starvation (biological process, GO:0042594)
- mth: involved in, ISS

response to water deprivation (biological process, GO:0009414)
- TotA2: involved in, ISS
- TotA1: involved in, ISS

retinal ganglion cell axon guidance (biological process, GO:0031290)
- otk: involved in, ISS

ribosomal small subunit biogenesis (biological process, GO:0042274)
- Mat89Ba (Nucleolar protein 6): involved in, ISS

sarcomere organization (biological process, GO:0045214)
- Q8T6S9: involved in, IMP PMID:20220848

segment polarity determination (biological process, GO:0007367)
- hh: involved in, ISS
- wls: involved in, ISS

semaphorin-plexin signaling pathway (biological process, GO:0071526)
- plexA: involved in, IGI with FB:FBgn0011259 PMID:20826677

sensory neuron axon guidance (biological process, GO:0097374)
- plexA: involved in, IGI with FB:FBgn0011260 PMID:17109838; involved in, IMP PMID:17109838

sensory organ precursor cell fate determination (biological process, GO:0016360)
- Su(H): involved in, ISS

sevenless signaling pathway (biological process, GO:0045500)
- drk (Protein E(sev)2B): involved in, ISS

sex differentiation (biological process, GO:0007548)
- janB (Sex-regulated protein janus-B): involved in, ISS
- janA (Sex-regulated protein janus-A): involved in, ISS

smooth muscle contraction (biological process, GO:0006939)
- Dsk (Drosulfakinins): involved in, ISS

smoothened signaling pathway (biological process, GO:0007224)
- iHog (Interference hedgehog): involved in, ISS

sodium ion transport (biological process, GO:0006814)
- NAAT1: involved in, ISS

somatic stem cell population maintenance (biological process, GO:0035019)
- Usp36: involved in, ISS

sperm individualization (biological process, GO:0007291)
- soti (Male-specific protein scotti): involved in, ISS

Organism: Drosophila simulans
